BATF (basic leucine zipper ATF-like transcription factor)
Homo sapiens, ChEA3 tissue library, other lower GI

Content: genes co-expressed with the factor in samples of this tissue

Co-expressed genes (300):
RPS27AP1, FIBCD1, RP11-346C16.4, MAFIP, RP11-175E9.2, SCGB1D1, RPL3P11, RP11-462L8.2, DUSP8P2, TEX29, RP11-229A12.2, AL590763.16, KRT8P20, SLC16A11, RP11-455J15.1, OR7E16P, TEX44, RPL23AP37, RP11-112N19.2, RP11-347H15.2, RP11-552J9.9, OR7E149P, AC009313.2, GPR32, IQSEC3P1,
KRT18P24, SPCS2P3, RP11-796G6.1, HNRNPCP3, COX11P1, RP4-575N6.2, RP3-348I23.3, PCOTH, MTND2P29, RP11-344P13.3, SINHCAFP2, RP11-5N11.1, CTC-512J14.5, UBE2NL, AVP, GS1-594A7.5, EEF1A1P17, LCN8, KB-1582A10.1, RPL5P22, KRT8P24, HAUS6P1, SKA2P1, CBX3P7, CNN2P4,
RPL5P13, HAPLN3, RP11-22C11.1, NRBF2P3, DHH, KRT8P37, CTD-2325A15.3, RPS2P32, RP11-333A23.2, CTD-2026G22.1, RPL21P4, ENO1P3, RHOXF2, KRT18P27, SCGB2A1, CDPF1, RPL7P23, RPS7P13, RPSAP17, ALG1L11P, RP11-214N15.5, MUC7, KB-1027C11.4, IZUMO4, RPL27AP8,
LHFPL1, ABHD17AP1, GDI2P2, RP11-289I10.2, RPL23AP38, CTD-2528L19.3, BTF3L4P1, FTH1P7, RPL18AP7, ZBTB8OSP2, RP11-108M12.2, PMM1, ATF4P3, CBR3, RP11-824M15.3, GMFG, P4HTM, SYCE1, RP11-434D2.9, CCDC88B, RP11-748H22.1, SLC66A2, RP11-389O22.5, RNF126P1, MSLNL,
KRT18P6, TCTA, LMO1, RP11-162A23.5, XXBAC-BPG181M17.5, AF111168.1, CAPG, UBL4A, TBC1D22A, CROCCP4, KRT18P37, ENO3, AGER, CCDC22, SLC43A1, RPS26P8, RP11-395L14.13, ICAM3, RPS27P15, SCGB1D4, KRT18P8, TFAP2B, SPDYE13, HSPE1P10, MAPK11,
RP11-51O6.1, AC079355.1, AC080125.1, PLK5, ODAD3, PTBP1P, AL137860.1, FAM170A, RP11-613F7.1, S100A11P1, RP11-628J14.1, H2BC27P, RP11-252O18.3, CERS1, SELENBP1, CACYBPP2, VCY, VCY1B, CST7, CTA-215D11.4, FDX1P1, KRT16P3, PRDX5, RP11-307L3.2, SPATA24,
MKRN2OS, OR10Q2P, ZG16B, DDX10P2, RP4-738P11.3, CCND2P1, RP11-166B14.1, DNAJA1P1, RP11-605F14.2, FAM170B, RP11-807H22.5, ZFPL1, SLC33A2, DEFB105A, MTND1P22, TMEM175, KRT8P22, C1orf122, GALNTL5, FAM229A, PSMA7, RABEP2, AOX2P, RHOV, RP11-4M23.4,
AC079305.5, TRPT1, RP11-810P12.1, MRPS23, SPHK1, CHCHD2P8, NOC4L, RP11-307E17.11, RP11-15K19.2, HSFX2, DUSP18, RP11-356I18.1, AC005077.7, RP11-54F2.1, PIH1D1, STK32C, NPM1P52, TRAPPC6A, EEF1GP1, SLC52A2, TMEM203, GAPDHP28, HOXB1, CHCHD2, RP11-20I20.1,
BRD9P2, RP11-159H10.1, DAZAP2P1, RPS12P23, HMGB1P29, TRIM75, RP1-144F13.4, MVK, MTND6P22, AC007163.1, AURKAIP1, CSF2, MTND4P29, CCM2, ALG1L9P, FDXR, PSMD4, EXOC5P1, EIF3KP2, AC009948.7, ABBA01000934.1, SELENOO, RANGRF, AC007969.5, CIB1,
NR1H2, HIPK4, ATP6V0B, P2RX3, KRT6C, SOD1, RPS19BP1, RP11-129B9.1, GAS2L1, CTB-159G17.4, APOOP5, NOP10, DAQB-143M3.10, CTD-2583A14.10, ELL, RPL36AP26, SPRYD3, RP11-270B14.1, SLC25A10, RPS18P1, FIS1, PREB, HES5, FLAD1, PSMC5,
RP3-337H4.6, RP11-133K1.1, FAM50A, RP11-192C21.1, RP3-509I19.1, SLC45A2, NLRP3, POLD4, RP11-730G20.2, RPL7P54, FTH1P3, ARPC1B, TPM3P6, GPKOW, LLFOS-48D6.2, PHB1, SNAPIN, CLPP, DDX28, RPL21P10, LRRC10B, CEMP1, TEX38, GUK1, ATP5MK,
PPP1R7, GSTO1, ZFAND6P1, SNRNP25, TMEM187, VWC2L, RP11-61N20.3, RP11-609L3.1, ATF5, ZGPAT, UBQLNL, STK16, RP11-403P14.1, RP11-389O22.4, PMVK, TMCO4, ACOT1, FBXW5, RPL10P15, USP18, TMEM234, WBP2, PACSIN2, RP11-151H2.3, MTCO1P14
